Organism: Xenopus tropicalis
Source: Alliance of Genome Resources disease annotations
Evidence codes: IEA electronic annotation

Associated genes (4):
- ca12 (carbonic anhydrase XII): marker via orthology, IEA based on CA12 (Hsa)
- ctnnb1 (catenin beta 1): implicated via orthology, IEA based on CTNNB1 (Hsa)
- fgfr1 (fibroblast growth factor receptor 1): marker via orthology, IEA based on FGFR1 (Hsa)
- prkaca (protein kinase, cAMP-dependent, alpha catalytic subunit): implicated via orthology, IEA based on PRKACA (Hsa)

Disease: fibrolamellar carcinoma
A hepatocellular carcinoma characterized microscopically by laminated fibrous layers interspersed between the tumour cells. The polygonal, deeply eosinophilic tumor cells arise in non-cirrhotic livers.
Identifier: DOID:5015
Synonyms: fibrolamellar hepatocellular carcinoma; fibrolamellar variant of hepatocellular carcinoma; hepatocellular carcinoma (fibrolamellar variant); oncocytic hepatocellular tumor
Parent terms: is a hepatocellular carcinoma
